Structure: ABarppap
Species: Caenorhabditis elegans
Database: WormBase anatomy annotations
Description: embryonic cell
Identifier: WBbt:0005859
Parent terms: is a embryonic cell

Genes expressed here (4):
- egl-18 (Putative transcription factor egl-18): WBPaper00004833
- elt-6 (Transcription factor elt-6): WBPaper00040986; WBPaper00004833
- hcp-3 (Histone H3-like centromeric protein hcp-3): uncertain, WBPaper00005281
- hlh-2 (Helix-loop-helix protein hlh-2): WBPaper00002826

Genes expressed here: WBPaper00040986 (26):
aptf-4, attf-2, B0310.2, ceh-43, cnd-1, egl-27, eor-1, F16B12.6, hmg-1.2, lin-13, lsy-27, mab-5, mep-1, mml-1, moe-3, myrf-2, nhr-25, sdc-2, sdz-38, skr-8, swsn-7, tbx-11, tbx-37, tbx-9, tlp-1,
ZK185.1
